future hindbrain lateral wall
Mus musculus, Alliance of Genome Resources curated wild-type expression

Identifier: EMAPA:35364
Parent terms: part of future hindbrain
Aspect: anatomical structure

Genes expressed here (7):
- Adgrv1 (adhesion G protein-coupled receptor V1): (TS15, RNA in situ) PMID:11606593
- Ascl1 (achaete-scute family bHLH transcription factor 1): (TS15, RNA in situ) PMID:9152013
- Barhl1 (BarH like homeobox 1): (TS14, RNA in situ) PMID:9817915
- Myt1 (myelin transcription factor 1): (TS15, RNA in situ) PMID:24214099
- Notch1 (notch 1): (TS15, RNA in situ) PMID:1426644
- St18 (suppression of tumorigenicity 18): (TS15, RNA in situ) PMID:24214099
- Zfp24 (zinc finger protein 24): (TS15, RNA in situ) PMID:18096443
